forebrain astrocyte development (GO:0021897)
Mus musculus, miEAA, GO Annotations indirect mature

microRNAs (23):
mmu-miR-669a-3-3p mmu-miR-145a-5p mmu-miR-223-3p mmu-miR-126a-5p mmu-miR-669a-3p mmu-miR-495-3p mmu-miR-24-3p mmu-miR-103-3p mmu-miR-149-5p mmu-miR-143-3p mmu-miR-758-3p mmu-miR-34b-5p mmu-miR-301b-3p mmu-miR-1192 mmu-miR-17-5p mmu-miR-137-3p mmu-miR-155-5p mmu-miR-541-5p mmu-miR-9-5p mmu-miR-7b-5p mmu-miR-669o-3p mmu-miR-128-3p mmu-miR-15a-5p
